CREBZF (CREB/ATF bZIP transcription factor)
Homo sapiens, ChEA3 tissue library, lymphatic

Content: genes co-expressed with the factor in samples of this tissue

Co-expressed genes (300):
OGT, SF3B1, BTN3A1, TTC14, HNRNPH1, NKTR, FAM111A, STX16-NPEPL1, NLRP1, C21orf140, IRAK4, CCDC39, CELF1, SRSF11, BTN3A3, PRP4K, ZNF655, TRIM66, ZBTB40, AHSA2P, MFSD8, CLK1, SUGP2, PIANP, JMJD7-PLA2G4B,
PPP4R3A, RP11-110I1.5, BICDL1, INTS6L, SLC35E2B, MTX3, MLLT6, FNBP4, KHNYN, CGGBP1, ARHGEF1, EPM2AIP1, FCHSD1, PNISR, ETS1, CYTH1, EMB, TRAF1, SFI1, ZNF224, DCAF8, ARHGAP45, CCNT2, ERMN, TATDN2,
MTERF4, RSRP1, TUBGCP6, TRAV24, TRAV3, PHF10, HCG4, RP4-816N1.8, PNMA3, STX16, CNOT6L, FAM78A, AKAP17A, WASH5P, ERCC5, FYN, ZNF548, PASK, LRRC39, BRD9, WIPF1, SPOCK2, KDM2A, DCAF16, RP11-686D22.10,
MSL3, GOLGA6L9, ANKRD13D, RASAL3, DDX17, MSL1, DYNLT2, GPR155, PRELID3BP4, ZNF783, MAGEE1, ZC3H11A, ZFP36L2, LUC7L3, OGA, UBP1, CCDC88C, TRAV35, DDX5, SLFN14, ABHD17A, POLI, NSUN5P1, RCOR3, TIA1,
RP11-488L18.4, ENTPD4, YTHDC1, RBM26, ATP8A1, NLRC5, SRSF2, PPP2R5C, HP1BP3, PCMTD2, PIK3R1, CARF, PBXIP1, IKBKB, TRBV6-3, SNRNP200, MSL2, FBXL16, ARGLU1, AC069282.6, ZMAT1, POLG, GSDMB, TRAV6, ZBTB37,
CTAGE7P, MYSM1, TSC1, GOLGA2P5, PDE3B, SRSF5, TRBV10-1, PRM3, TEX56P, SFPQ, TRMT13, PRPF38B, ERAP2, DEF6, CASP8, TRAPPC10, TRIM52, CARMIL2, ANAPC4, CH507-9B2.9, RP11-311P8.2, ITK, RP11-29H23.7, KLHDC4, NISCH,
CPSF7, TRBV2, CLK4, BTAF1, RNF166, CCDC14, TRAV18, NTN5, IL10RA, CPSF6, TAS2R6P, ZNF767P, RP13-346H10.2, RASA3, KHDC4, OSBPL7, CD6, RUNX3, RBL2, ZNF248, AKNA, RP11-835E18.4, OBSCN, NFATC2IP, AC006449.1,
AC006449.2, ZNF12, LPIN2, UNKL, TRAV20, ZNF266, VHL, CTC-523E23.10, CXorf38, ANGEL2, RBM6, LENG8, PIK3IP1, POU5F1P3, ZNF83, TEKTIP1, PCNX2, PPWD1, ACSS1, GLCCI1, KAT2B, SH2B1, TIGIT, DNHD1, PUM2,
FNTA, PDE7A, RP11-326C3.16, SIGLEC18P, GOLGA8B, ZBTB14, U82670.9, UBAP1L, ZBTB11, ATG14, GFI1, ATP6V1G2, ENO2, ACIN1, EVL, ANO9, EPB41, RAB11FIP4, MAU2, MCL1, SF1, ASXL1, HPS4, MIGA2, CYLD,
DRD3, PDE6C, TRAV21, TRAV27, ATM, CEPT1, RADX, HCG4P11, SLC25A36, ADAT2, ZNF558, RP13-93L13.1, UBQLNL, RTP5, DCAF17, CUZD1, GPCPD1, DENND1C, ANKHD1, ZRANB2, SAFB2, TRBV25-1, SIRT7, PTPRC, ZNF740,
DIP2A, TRIM22, TRAV10, WDR26, PABPC1P7, GIGYF1, TRBV23-1, OFD1, THOC1, ZNF37BP, NAPB, RNF19A, GMIP, RP11-320L11.2, ORMDL1, PHF11, HLA-F, RP11-757O6.6, HSPE1P18, ABCA7, KMT2B, RASA4CP, RP11-397J20.1, RNF44, CCDC88B,
THAP12, CSNK1G2, POLG2, LBH, TATDN2P2, RINL, SLAIN1, CBX7, SPG11, PARP8, SBF1, IFNL3P1, PABIR2, FTH1P22, TRAV38-1, MIA, TRAV30, AGL, PLEKHB1, SLC4A7, CD5, CCNL2, TRAV17, ZBTB25, RP11-462B18.3
